Organism: Homo sapiens
Source: KEA3, PhosphoSitePlus 2021 library
Content: substrates from PhosphoSitePlus

Substrates (4):
MSN, EZR, RDX, PLK1

Kinase: STK10 (serine/threonine kinase 10)
